Organism: Danio rerio
Source: Alliance of Genome Resources curated wild-type expression
Aspect: zebrafish anatomy

Genes expressed here (38):
- bmi1a (BMI1 proto-oncogene, polycomb ring finger a): (Adult, RNA in situ) PMID:29985950
- gper1 (G protein-coupled estrogen receptor 1): (Adult, RT-PCR) PMID:19228597; (Adult, RNA in situ) PMID:19228597
- piwil1 (piwi-like RNA-mediated gene silencing 1): (Adult, immunohistochemistry) PMID:17418787
- rspo1 (R-spondin 1): (Juvenile:Days 45-89, RNA in situ) PMID:20349143; (Adult, RNA in situ) PMID:20349143
- pgr (progesterone receptor): (Adult, immunohistochemistry) PMID:19741205
- sycp1 (synaptonemal complex protein 1): (Adult, immunohistochemistry) PMID:29196300; (Adult, immunohistochemistry) PMID:32092049; 1 more
- fancg (FA complementation group G): (Adult, RNA in situ) PMID:19101574
- dmrta2 (DMRT like family A2): (Adult, RNA in situ) PMID:15474464
- dmc1 (DNA meiotic recombinase 1): (Adult, immunohistochemistry) PMID:32092049
- ezh2 (enhancer of zeste 2 polycomb repressive complex 2 subunit): (Adult, RNA in situ) PMID:29985950
- dmrt3a (doublesex and mab-3 related transcription factor 3a): (Adult, RNA in situ) PMID:18282142
- ccnb3 (cyclin B3): (Adult, immunohistochemistry) PMID:21402175
- paqr8 (progestin and adipoQ receptor family member VIII): (Juvenile:Days 45-89, immunohistochemistry) PMID:18957293
- ahi1 (Abelson helper integration site 1): (Adult, RNA in situ) PMID:16817020
- smc1b (structural maintenance of chromosomes 1B): (Adult, RNA in situ) PMID:34434933
- vip (vasoactive intestinal peptide): (Adult, immunohistochemistry) PMID:38984720; (Adult, RNA in situ) PMID:38984720
- adad1 (adenosine deaminase domain containing 1 (testis-specific)): (Adult, RNA in situ) PMID:37552671; (Adult, immunohistochemistry) PMID:37552671
- gnaq (G protein subunit alpha q): (Adult, immunohistochemistry) PMID:36437928
- dmrt1 (doublesex and mab-3 related transcription factor 1): (Adult, RNA in situ) PMID:27940159
- insl3 (insulin like 3): (Adult, immunohistochemistry) PMID:38791457
- fanca (FA complementation group A): (Adult, RNA in situ) PMID:19101574
- ptmaa (prothymosin alpha a): (Adult, RNA in situ) PMID:26450176
- phc2a (polyhomeotic homolog 2a (Drosophila)): (Adult, RNA in situ) PMID:29985950
- ngfb (nerve growth factor b (beta polypeptide)): (Adult, RNA in situ) PMID:35622754
- suz12a (SUZ12 polycomb repressive complex 2 subunit a): (Adult, RNA in situ) PMID:29985950
- ddx4 (DEAD-box helicase 4): (Juvenile:Days 45-89, immunohistochemistry) PMID:29849943; (Adult, immunohistochemistry) PMID:20862221
- hsf5 (heat shock transcription factor 5): (Adult, immunohistochemistry) PMID:30566854
- cngk (cyclic nucleotide-gated potassium channel): (Adult, RNA in situ) PMID:26650356
- eed (embryonic ectoderm development): (Adult, RNA in situ) PMID:29985950
- rbm46 (RNA binding motif protein 46): (Adult, RNA in situ) PMID:33524105
- sycp3 (synaptonemal complex protein 3): (Adult, immunohistochemistry) PMID:32092049; (Adult, immunohistochemistry) PMID:25044979; 5 more
- sycp2 (synaptonemal complex protein 2): (Adult, immunohistochemistry) PMID:32092049
- syce2 (synaptonemal complex central element protein 2): (Adult, RT-PCR) PMID:19228597
- fancl (FA complementation group L): (Adult, RNA in situ) PMID:20661450
- tp73 (tumor protein p73): (Adult, RNA in situ) PMID:12859970
- ntrk1 (neurotrophic tyrosine kinase, receptor, type 1): (Adult, RNA in situ) PMID:35622754
- brca2 (BRCA2 DNA repair associated): (Adult, RNA in situ) PMID:20974951
- linc.thor: (Adult, RT-PCR) PMID:29245011

Structure: spermatocyte
A male germ cell that develops from spermatogonia. The euploid primary spermatocytes undergo meiosis and give rise to the haploid secondary spermatocytes which in turn give rise to spermatids.
Identifier: ZFA:0009005
Synonyms: spermatocytes
Parent terms: is a anatomical entity; is a germ line cell; part of testis
